Relations of Homo sapiens TXNL1 in MSigDB transcription factor motif sets, through Pathway Commons

TXNL1 has its expression controlled by MAFG; NFE2L1; NRF1.